# fumarylacetoacetase activity

Organism: Danio rerio
Source: Gene Ontology annotations
Aspect: molecular function
Evidence codes: IEA electronic annotation

Catalysis of the reaction: 4-fumarylacetoacetate + H2O = acetoacetate + fumarate + H+.

Genes annotated directly (1):
- fah (fumarylacetoacetate hydrolase (fumarylacetoacetase)): enables, IEA

Identifier: GO:0004334
Parent terms: is a hydrolase activity, acting on carbon-carbon bonds, in ketonic substances
